GO term: negative regulation of proteasomal ubiquitin-dependent protein catabolic process
Species: Homo sapiens
Database: Gene Ontology annotations
Description: Any process that stops, prevents, or reduces the frequency, rate or extent of the breakdown of a protein or peptide by hydrolysis of its peptide bonds, initiated by the covalent attachment of ubiquitin, and mediated by the proteasome.
Identifier: GO:0032435
Synonyms: down regulation of proteasomal ubiquitin-dependent protein catabolic process; down-regulation of proteasomal ubiquitin-dependent protein catabolic process; downregulation of proteasomal ubiquitin-dependent protein catabolic process
Parent terms: is a regulation of proteasomal ubiquitin-dependent protein catabolic process; is a negative regulation of proteasomal protein catabolic process; is a negative regulation of ubiquitin-dependent protein catabolic process
Regulates: negatively regulates proteasome-mediated ubiquitin-dependent protein catabolic process
Child terms with annotated genes: negative regulation of SCF-dependent proteasomal ubiquitin-dependent catabolic process (4)
Aspect: biological process
Evidence codes: IBA biological aspect of ancestor; IDA direct assay; IEA electronic annotation; IGI genetic interaction; IMP mutant phenotype; ISS sequence or structural similarity

Genes annotated directly (34):
- CAMLG (calcium modulating ligand): involved in, IMP PMID:20553626
- DDRGK1 (DDRGK domain containing 1): involved in, IMP PMID:28263186
- USP7 (ubiquitin specific peptidase 7): involved in, IDA PMID:22411829; IMP PMID:26678539
- TAF9 (TATA-box binding protein associated factor 9): involved in, IDA PMID:11278372
- USP38 (ubiquitin specific peptidase 38): involved in, IDA PMID:34102342
- HFE (homeostatic iron regulator): involved in, IDA (has input BMPR1A) PMID:24904118; IEA
- TTC36 (tetratricopeptide repeat domain 36): acts upstream of or within, IDA (occurs in hepatocyte) PMID:31537781 | involved in, IEA
- PHF20L1 (PHD finger protein 20 like 1): involved in, IMP PMID:24492612
- WAC (WW domain containing adaptor with coiled-coil): involved in, IMP PMID:22354037
- USP9X (ubiquitin specific peptidase 9 X-linked): involved in, IMP PMID:33378666
- EIF3H (eukaryotic translation initiation factor 3 subunit H): involved in, IDA PMID:32269044
- UBXN1 (UBX domain protein 1): involved in, IDA PMID:20351172; IBA
- UCHL5 (ubiquitin C-terminal hydrolase L5): involved in, IMP PMID:23770237
- OGT (O-linked N-acetylglucosamine (GlcNAc) transferase): involved in, IMP PMID:26678539
- N4BP1 (NEDD4 binding protein 1): involved in, ISS; IBA; IEA
- FHIT (fragile histidine triad diadenosine triphosphatase): involved in, IMP PMID:15313915; IBA
- CCAR2 (cell cycle and apoptosis regulator 2): involved in, IDA PMID:23398316
- PARK7 (Parkinsonism associated deglycase): acts upstream of, IDA (has input NFE2L2) PMID:17015834
- CSNK2B (casein kinase 2 beta): involved in, IDA PMID:28031292
- RYBP (RING1 and YY1 binding protein): involved in, IMP PMID:27060496
- PANO1 (proapoptotic nucleolar protein 1): involved in, IMP PMID:22094112
- TLK2 (tousled like kinase 2): involved in, IMP PMID:20016786
- MAP1A (microtubule associated protein 1A): involved in, ISS (occurs in neuron; has input UniProtKB:Q91XM9; part of cellular response to potassium ion); IEA
- USP5 (ubiquitin specific peptidase 5): involved in, IDA PMID:37534934
- HSP90AB1 (heat shock protein 90 alpha family class B member 1): involved in, IDA PMID:24613385
- NOP53 (NOP53 ribosome biogenesis factor): involved in, IMP PMID:22522597
- ARHGAP5-AS1 (ARHGAP5 antisense RNA 1 (head to head)): involved in, IMP PMID:36354136
- KLHL40 (kelch like family member 40): involved in, IBA
- USP26 (ubiquitin specific peptidase 26): involved in, IMP PMID:28839133
- TRIM39 (tripartite motif containing 39): involved in, IMP PMID:23213251; IBA
- STK33 (serine/threonine kinase 33): involved in, IDA PMID:31537781; IMP PMID:31537781
- CSNK2A2 (casein kinase 2 alpha 2): involved in, IGI with DNAJB2, CSNK2B, CSNK2A1 PMID:28031292
- CSNK2A1 (casein kinase 2 alpha 1): involved in, IGI with CSNK2A2, DNAJB2, CSNK2B PMID:28031292
- BAG5 (BAG cochaperone 5): involved in, IDA (has input PINK1; part of negative regulation of proteasomal ubiquitin-dependent protein catabolic process) PMID:24475098

Genes annotated directly: involved in, ISS; IEA (4):
- BAG6 (BAG cochaperone 6)
- CBX4 (chromobox 4)
- GIPC1 (GIPC PDZ domain containing family member 1)
- RPL11 (ribosomal protein L11)

Further genes annotated to more specific terms (3):
- FBXO32 (F-box protein 32)
- KAT2A (lysine acetyltransferase 2A)
- STYX (serine/threonine/tyrosine interacting protein)
